Organism: Caenorhabditis elegans
Source: WormBase anatomy annotations

Genes expressed here (22):
- ace-2 (Carboxylic ester hydrolase): WBPaper00049020
- ceh-48 (One cut domain family member): WBPaper00060123 | enriched, WBPaper00061340
- ceh-20 (Homeobox protein ceh-20): WBPaper00060123 | enriched, WBPaper00061340
- unc-8 (Degenerin unc-8): WBPaper00060815 | enriched, WBPaper00061340; WBPaper00066550
- lin-41 (Protein lin-41): WBPaper00061922
- flp-3 (TPLGTMRF-amide): WBPaper00060815
- efn-2 (Ephrin RBD domain-containing protein): WBPaper00044067
- cfi-1 (AT-rich interactive domain-containing protein cfi-1): WBPaper00051453 | enriched, WBPaper00066550
- unc-129 (BMP-like protein unc-129): WBPaper00003139; WBPaper00041192; WBPaper00051453 | enriched, WBPaper00061651; WBPaper00066550
- acr-5 (Acetylcholine receptor subunit alpha-type acr-5): WBPaper00060815
- ceh-44 (Homeobox protein cut-like ceh-44): WBPaper00060123 | enriched, WBPaper00061340
- unc-17 (Vesicular acetylcholine transporter unc-17): WBPaper00049020 | enriched, WBPaper00061340; WBPaper00061651; WBPaper00066550
- dbl-1 (Protein dbl-1): WBPaper00003401
- lin-39 (Homeobox protein lin-39): WBPaper00059042; WBPaper00060123; WBPaper00062521 | enriched, WBPaper00061340; WBPaper00066550
- crim-1 (Cysteine-rich motor neuron 1 protein;Cysteine-rich motor neuron 1 protein-like): WBPaper00031016
- exc-7 (RRM domain-containing protein): WBPaper00058767 | enriched, WBPaper00061340; WBPaper00061651
- unc-62 (Homeobox protein unc-62): WBPaper00060123 | enriched, WBPaper00061340; WBPaper00061651
- acr-2 (Acetylcholine receptor subunit beta-type acr-2): WBPaper00060815 | enriched, WBPaper00061340; WBPaper00061651; WBPaper00066550
- mab-5 (Homeobox protein mab-5): WBPaper00060123; WBPaper00062521 | enriched, WBPaper00061340
- unc-3 (Transcription factor unc-3): WBPaper00059042 | enriched, WBPaper00061340; WBPaper00061651
- cho-1 (High-affinity choline transporter 1): WBPaper00049020 | enriched, WBPaper00061651
- vab-7 (Homeobox protein vab-7): WBPaper00005153; WBPaper00060123 | enriched, WBPaper00061340; WBPaper00061651

Genes expressed here: WBPaper00060123 (15):
- ceh-58 (Homeobox domain-containing protein)
- ceh-41 (Homeobox domain-containing protein)
- nsy-7 (Transcription factor nsy-7)
- ceh-30 (Homeobox protein ceh-30)
- ceh-89 (Homeodomain-only protein)
- ceh-38 (Homeobox protein ceh-38;One cut domain family member)
- ceh-74 (Homeobox domain-containing protein)
- ceh-21 (Homeobox protein ceh-21)
- vab-3 (Paired box protein 6 homolog)
- ceh-88 (Homeobox domain-containing protein)
- ceh-39 (Homeobox protein ceh-39)
- ceh-18 (Homeobox protein ceh-18;POU domain protein)
- zfh-2 (Zinc Finger and Homeobox;Zinc finger homeobox protein 4;Zinc finger protein)
- ceh-82 (Homeobox domain-containing protein)
- ceh-100 (Homeobox domain-containing protein)

Genes expressed here: enriched, WBPaper00061340 (349):
F21A9.2, rimb-1, F52B10.3, F28F9.2, ttyh-1, mig-13, Y39B6A.7, gpd-4, C03H5.6, mec-9, unc-14, K08F11.1, his-37, Y105C5A.1268, ZK938.1, sulp-8, arl-1, ttbk-3, F38B6.6, R12B2.8, far-2, egl-46, Y47G6A.31, Y73F8A.5, C48B4.3,
vti-1, W08A12.3, Y49E10.16, B0198.3, ZK721.3, sqt-2, F15D4.4, Y25C1A.2, oxy-5, nmtn-1, C49C3.8, C18D4.6, max-1, pct-1, aqp-8, arrd-28, EGAP4.1, gpa-9, unc-26, fbxb-78, smp-1, abhd-14, Y67A10A.3, sdn-1, phac-1,
F31D4.8, twk-13, F38B2.4, T08D10.5, unc-25, rpy-1, cpsf-3, C24H12.1, mcu-1, tmem-132, Y54E10BL.3, sago-1, lbp-1, F59B2.9, nlp-57, blos-8, C14A11.6, uev-1, cnnm-3, C31H5.5, unc-58, egl-1, lgc-47, msh-5, hda-11,
R02D5.1, tag-68, del-1, C42D4.18, K09F6.13, C03A3.1, lgc-46, eak-3, glb-15, axl-1, unc-6, cysl-1, Y17D7C.6, mcp-1, adr-1, T04F8.9, lgc-30, unc-79, F38G1.3, fbxb-95, bkip-1, F54F7.8, hlh-2, arrd-17, ndx-1,
lron-9, srab-13, lbp-3, frm-3, C56G2.5, pgp-10, F15G9.1, Y51H4A.1, fbxb-77, C50F4.6, seb-3, abts-3, tppp-1, ric-19, gpa-7, hot-8, C50E3.6, mab-20, hot-2, F32D8.15, F32D1.3, asp-4, dgn-1, ptp-3, pqn-22,
arrd-13, M03E7.1, nssp-57, T27E4.1, Y67H2A.10, tbc-7, F15G9.5, hbl-1, unc-10, rpm-1, cpg-4, pxn-1, cest-19, Y106G6G.2, ncx-5, ceh-6, cutl-3, F07C6.4, let-23, rab-6.1, T25B9.3, cah-6, cla-1, ZC581.10, F46G11.4,
nhx-5, npr-2, F56F10.2, T14G11.1, lin-5, F15G9.6, bar-1, Y54G2A.26, R05D3.9, F59B2.8, frm-10, his-41, Y47A7.2, F11E6.10, sto-2, ZK813.4, mps-2, unc-75, F22F1.2, ccdc-149, tig-2, T10B10.4, mex-3, kin-1, hlh-14,
C09F5.3, jac-1, atf-2, madf-11, T05B11.7, acr-9, eak-6, C54G4.5, Y72A10A.1, F16B4.7, F53B1.3, fbxb-37, F16B3.3, unc-4, rab-37, gbb-1, arrd-18, C45B2.6, calf-1, his-35, hint-3, K10G4.5, hinf-1, glr-5, K05G3.1,
iglr-3, eyg-1, Y73B6BL.27, apm-3, T25F10.3, F08G12.5, arrd-6, sad-1, C17H12.10, Y54G2A.11, F39B2.3, lin-1, C32B5.18, F42A9.9, iglr-1, C39D10.11, pal-1, gpa-8, F32D8.8, F55C10.5, F46H5.3, gtnt-49, Y57G11C.22, F59F5.5, pes-7,
attf-4, F11F1.1, unc-5, elt-1, asp-9, anoh-2, col-90, Y41C4A.12, C17H11.5, F11C1.10, ugt-50, mab-9, unc-40, C01H6.3, jkk-1, F18A11.5, tent-5, nssp-84, unc-38, fbxa-167, ZK673.11, pitr-4, K08C9.5, R02F2.1, F46C5.2,
C38D4.7, F47B8.3, T25D10.4, cwn-1, M176.5, T05F1.11, C56G2.4, C05E11.3, F02A9.7, lgc-37, M60.7, ora-1, mpz-1, T07D10.1, ilys-4, nep-21, twk-46, unc-46, gtnt-48, srw-73, dma-1, gly-2, oig-1, fbxc-48, syd-1,
zmp-5, ZC449.4, Y116F11A.6, mec-7, Y66C5A.1, unc-24, ttr-6, acr-14, oma-2, bam-2, Y34D9A.8, F28E10.1, mnr-1, atat-2, K01A2.4, ceh-13, hlh-13, F41H10.1, K10B4.1, pacs-1, F34D10.3, kca-1, egl-21, Y106G6G.4, E02A10.3,
Y17D7C.1, stg-2, lin-14, F48E3.6, unc-71, ZC21.10, lron-11, frpr-16, cdk-5, F54F12.2, him-4, F10C2.3, unc-130, C44C10.5, Y47H10A.4, Y64G10A.7, add-1, C16C10.1, F07A5.4, ipla-7, F11C1.7, magu-3, C56E6.2, C17E4.10, C17H11.6,
fbxa-152, F01G4.4, W09G12.9, Y45F3A.1, srxa-1, pigx-1, spe-47, twk-17, W01C8.5, prkl-1, F09G8.5, hum-5, gtnt-3, K03B8.6, prdx-2, nlf-1, cpg-8, lon-2, F29B9.12, F14F7.5, vab-2, syd-9, sbt-1, pde-4

Genes expressed here: enriched, WBPaper00061340; WBPaper00061651 (90):
acc-4, acr-12, agr-1, arrd-26, C08G9.1, C24A3.2, C29H12.6, cdka-1, cle-1, clip-1, cls-3, cpx-1, cutl-15, F08G5.3, F11C1.4, F32B4.5, F32B5.7, F54E4.4, F57B7.2, flp-11, flp-18, frm-1, frm-8, frpr-13, gab-1,
gcy-28, goa-1, gopc-1, gpc-2, gpr-158, H14E04.2, hecw-1, hlh-17, hlh-32, hmg-11, jip-1, K01A11.1, K07C11.7, K09F6.10, K09F6.9, lec-3, lfi-1, lgc-31, lgc-33, lim-9, mihp-1, nssp-12, nssp-20, nssp-60, nssp-78,
oig-5, pfk-1.1, rab-3, rhgf-1, ric-4, sax-7, snn-1, sod-4, sphr-1, T01C1.4, T10B5.4, T28D9.1, tba-1, tpan-1, tsp-7, twk-29, twk-48, twk-49, twk-7, unc-1, unc-104, unc-115, unc-13, unc-18, unc-69,
unc-76, unc-77, unc-80, unc-9, W05H12.1, Y119C1B.3, Y53F4B.12, Y53F4B.51, Y54E2A.10, Y55B1BR.6, zag-1, ZC155.2, ZK1067.4, ZK757.2, ZK792.7

Genes expressed here: enriched, WBPaper00061340; WBPaper00066550 (42):
dmsr-4 far-1 cutl-19 feh-1 cest-26 unc-2 F36H9.7 C44H4.6 hot-1 B0563.18 pghm-1 ncs-3 T14B4.8 glb-22 ccb-2 nrsn-1 pgal-1 nlp-15 dmsr-5 C26D10.6 Y97E10C.1 H43I07.4 ida-1 AH9.6 rbm-25
kpc-1 nssp-70 cdh-1 sng-1 vab-23 snt-4 calm-1 aex-3 C11H1.7 cha-1 T23F2.3 gar-3 tlp-1 H35B03.1 F26F12.3 tol-1 twk-39

Genes expressed here: enriched, WBPaper00061340; WBPaper00061651; WBPaper00066550 (33):
ben-1, C06E7.2, C13A2.12, F02A9.1, F08D12.12, F08F3.1, F43C9.2, F45E1.1, F47D12.3, gbb-2, jnk-1, K09E4.4, lron-14, madd-4, mfsd-6, mig-1, msa-1, nanp-1, nlp-21, nlp-9, nrx-1, snt-1, sto-6, T19C4.5, tag-180,
ttbk-7, twk-30, twk-43, unc-41, W02C12.2, ZC581.3, ztf-26, zyx-1

Genes expressed here: enriched, WBPaper00061651 (117):
acly-1 aldo-1 anc-1 aqp-7 arrd-22 blos-2 C30E1.9 C45G9.8 C53C7.5 cah-3 cal-2 cap-2 chdp-1 clp-1 cmd-1 cnb-1 cpd-2 dhs-17 din-1 dmsr-7 drap-1 enol-1 F07H5.5 F19C6.2 F38B6.17
F38B6.2 F40A3.4 F54G2.1 F55C12.4 fat-1 flp-9 ftt-2 gdi-1 glb-18 gpd-2 gsa-1 H06I04.6 H11E01.3 hex-1 hil-2 hil-3 his-24 his-71 his-72 hmg-1.1 ipgm-1 K09F6.15 kin-2 ldh-1 lep-5
lgc-57 lin-15A lin-15B lin-42 linc-7 lntl-1 marc-5 mdh-1 mdt-26 mec-12 MTCE.7 mtch-1 mtq-2 mvk-1 myrf-1 ncs-2 ND4 ND6 npr-37 nsf-1 oaz-1 odr-2 par-1 pcca-1 pccb-1
pck-1 pgk-1 ppk-2 R01H2.7 R05C11.4 R107.5 rgef-1 rho-1 rig-3 rig-6 rilp-1 rpl-37.2 rplp-0 soap-1 soem-1 spc-1 spk-1 ssu-2 T04C9.1 T24F1.4 tag-89 tbb-2 tmc-1 tos-1 tpi-1
twf-2 twk-35 txt-13 ubh-1 unc-44 unc-64 unc-70 unc-82 vab-8 vdac-1 VM106R.1 W05B5.1 Y39E4B.6 Y43F8B.2 zig-1 zig-8 zip-2

Genes expressed here: enriched, WBPaper00061651; WBPaper00066550 (22):
C02B10.3, F35A5.8, gpb-1, eat-6, hsp-70, tba-2, mca-3, ZK622.5, syg-2, lron-3, sup-1, Y46H3C.7, M03F8.6, gar-2, unc-54, DH11.5, nlp-71, T28D6.5, snb-1, hot-6, dmsr-2, F52A8.3

Genes expressed here: enriched, WBPaper00066550 (99):
- twk-40 (Potassium channel domain-containing protein)
- wnk-1 (Serine/threonine-protein kinase WNK)
- linc-76 (ncRNA)
- C18A11.1 (Activator of Hsp90 ATPase homolog 1-like protein)
- B0361.4 (globin)
- nca-2 (Ion transport domain-containing protein)
- dpy-22 (Mediator of RNA polymerase II transcription subunit 12)
- T05H10.8 (peroxiredoxin-like family protein)
- cal-5 (EF-hand domain-containing protein)
- rfc-1 (Replication factor C subunit 1)
- Y53F4B.45 (ncRNA)
- F14B6.2 (Lactamase_B domain-containing protein)
- gcy-12 (Receptor-type guanylate cyclase gcy-12)
- aakg-2 (CBS domain-containing protein)
- twk-18 (TWiK family of potassium channels protein 18)
- clec-184 (C-type lectin domain-containing protein)
- T23G4.2 (Lon proteolytic domain-containing protein)
- C09G5.13 (DUF19 domain-containing protein)
- T03G6.3 (Ectonucleotide pyrophosphatase/phosphodiesterase family member 6)
- ztf-14 (C2H2-type domain-containing protein)
- K02A2.5 (uncharacterized protein)
- drn-1 (GTP-binding protein drn-1)
- ubc-1 (Ubiquitin-conjugating enzyme E2 1)
- vab-9 (Transmembrane protein 47)
- pqn-52 (DUF1080 domain-containing protein)
- unc-68 (Ryanodine receptor)
- cal-8 (EF-hand domain-containing protein)
- lin-2 (Protein lin-2)
- ZK622.4 (LIM zinc-binding domain-containing protein)
- clh-2 (Chloride channel protein)
- C15H9.9 (Protein sleepless)
- pha-1 (F-box domain-containing protein;FTH domain-containing protein)
- ncam-1 (NCAM (neural cell adhesion molecule) homolog)
- F36G3.2 (GNAT family N-acetyltransferase)
- ZK1320.13 (Purkinje cell protein 4-like protein 1)
- F32B5.6 (BTB domain-containing protein;MIF4G domain-containing protein)
- fbxc-41 (pseudo)
- Y46D2A.1 (CUB_2 domain-containing protein)
- ZK381.44 (ncRNA)
- T20B3.14 (Neuropeptide-Like Protein)
- slo-2 (RCK N-terminal domain-containing protein)
- C47E8.3 (G-protein coupled receptors family 1 profile domain-containing protein)
- gem-4 (Nicotinic receptor-associated protein 1)
- E01G4.3 (uncharacterized protein)
- R04E5.8 (ATP-dependent RNA helicase RhlE;JmjC domain-containing protein)
- somi-1 (Zinc finger protein somi-1)
- egl-10 (Regulator of G-protein signaling egl-10)
- hmg-1.2 (High mobility group protein 1.2)
- bug-1 (EGF-like domain-containing protein)
- lgc-49 (Ligand-Gated ion Channel)
- R07G3.8 (CYRIA/CYRIB Rac1 binding domain-containing protein)
- ercc-1 (ERCC1-like central domain-containing protein)
- mec-1 (BPTI/Kunitz inhibitor domain-containing protein;CRE-MEC-1 protein;Papilin)
- C01G5.25 (uncharacterized protein)
- K09F5.6 (Protein tincar)
- trhr-1 (Thyrotropin-releasing hormone receptor)
- F11D5.1 (PH domain-containing protein;uncharacterized protein)
- ccep-135 (uncharacterized protein)
- hsp-90 (Heat shock protein 90)
- rfip-1 (FIP-RBD domain-containing protein)
- F43G6.4 (uncharacterized protein)
- kvs-1 (BTB domain-containing protein)
- acr-17 (AcetylCholine Receptor;Neur_chan_memb domain-containing protein)
- F08G5.19 (ncRNA)
- glb-7 (Globin domain-containing protein)
- F58E6.11 (uncharacterized protein)
- peli-1 (Protein pellino)
- lec-2 (32 kDa GBP;Galectin)
- pll-1 (Phosphoinositide phospholipase C)
- C35B1.2 (Mediator complex subunit 15;SWIM-type domain-containing protein;UBX domain-containing protein)
- tsp-9 (Tetraspanin)
- F49E2.5 (Nucleolar protein 16;Translation initiation factor IF-2)
- zmp-4 (Hemopexin;Peptidase metallopeptidase domain-containing protein)
- zig-10 (Ig-like domain-containing protein)
- gnrr-4 (G-protein coupled receptors family 1 profile domain-containing protein)
- hsp-25 (SHSP domain-containing protein)
- lelo-2 (Major facilitator superfamily (MFS) profile domain-containing protein)
- F13E9.11 (uncharacterized protein)
- prk-1 (Serine/threonine-protein kinase 1)
- dop-3 (Dopamine receptor 3)
- C14A11.5 (Death domain-containing protein)
- F35H12.1 (Schwannomin interacting protein 1 C-terminal domain-containing protein)
- W02B8.1 (uncharacterized protein)
- pak-1 (Serine/threonine-protein kinase pak-1)
- F32B5.2 (Glycoprotein)
- pugs-6 (BPTI/Kunitz inhibitor domain-containing protein)
- istr-1 (IST1 homolog)
- poml-2 (Arylesterase)
- sym-3 (C2 NT-type domain-containing protein)
- kcc-2 (K+/Cl-Cotransporter)
- let-756 (Protein let-756)
- aqp-2 (Aquaporin-9)
- kvs-2 (BTB domain-containing protein)
- T13H5.1 (Receptor-type tyrosine-protein phosphatase kappa;Receptor-type tyrosine-protein phosphatase mu;protein-tyrosine-phosphatase)
- ndnf-1 (Protein NDNF C-terminal domain-containing protein)
- F58H1.5 (Conserved plasma membrane protein)
- C09G1.4 (uncharacterized protein)
- frpr-19 (G-protein coupled receptors family 1 profile domain-containing protein)
- egl-3 (Neuroendocrine convertase 2)

Structure: DB6
Ventral cord motor neurons, innervate dorsal muscles
Identifier: WBbt:0004841
Parent terms: is a DB neuron; is a ventral cord neuron
